Relations of Homo sapiens WNT1 in curated interaction databases, through Pathway Commons

WNT1 interacts with AFM (IntAct) [PMID 26902720]; FSHR (BioGRID) [PMID 15196694]; FZD8 (BIND/BioGRID/HPRD) [PMID 11448771, 15454084]; FZD9 (HPRD) [PMID 9147651]; LRP5 (HPRD) [PMID 11336703]; LRP6 (BioGRID/HPRD) [PMID 11029007, 11448771]; NGRN (BioGRID) [PMID 27667664]; POLR2C (BioGRID) [PMID 18562274]; PORCN (HPRD) [PMID 10866835]; RCC1L (BioGRID) [PMID 27667664]; ROR2 (BioGRID) [PMID 15388793, 18762249]; RYK (BIND/HPRD) [PMID 15454084]; SFRP1 (BioGRID/HPRD) [PMID 10347172, 10523516]; SFRP2 (HPRD) [PMID 10654605]; TRIM25 (BioGRID) [PMID 29117863]; UBR3 (IntAct/BioGRID) [PMID 28514442, 33961781]; WIF1 (BioGRID) [PMID 19174556]; WLS (IntAct) [PMID 22784633]; WNT3A (HPRD) [PMID 10557084].